# distorted hair follicle pattern

Organism: Mus musculus
Source: Mouse Genome Informatics, Mammalian Phenotype annotations of single-gene genotypes

twisted or contorted configuration of the arrangement of hair follicles in the skin

Genes whose perturbation gives this phenotype (8):
- Adam17 (a disintegrin and metallopeptidase domain 17): Adam17<tm1.1Srj>/Adam17<tm1.1Srj> PMID:20603312
- Rela (Rela proto-oncogene, NFKB subunit): Rela<tm2.1Gho>/Rela<tm2.1Gho> PMID:20713516
- Dsg4 (desmoglein 4): Dsg4<lah>/Dsg4<lah> PMID:8752833
- Egfr (epidermal growth factor receptor): Egfr<tm1Mag>/Egfr<tm1Mag> PMID:7618084
- Sfn (stratifin): Sfn<Er>/Sfn<Er> PMID:6746880
- Lrig1 (leucine-rich repeats and immunoglobulin-like domains 1): Lrig1<tm1a(EUCOMM)Wtsi>/Lrig1<tm1a(EUCOMM)Wtsi> PMID:24721909
- Mysm1 (myb-like, SWIRM and MPN domains 1): Mysm1<tm1a(KOMP)Wtsi>/Mysm1<tm1a(KOMP)Wtsi> PMID:24721909
- Scd1 (stearoyl-Coenzyme A desaturase 1): Scd1<ab-Xyk>/Scd1<ab-Xyk> PMID:15278437

Identifier: MP:0000384
Parent terms: is a abnormal hair follicle morphology
